# Cancer-associated fibroblast, Pancreas, Pancreatic adenocarcinoma

Organism: Mus musculus
Source: CellMarker 2.0
Tissue: Pancreas
Condition: Pancreatic adenocarcinoma

Marker genes (1):
- α-SMA: experiment (PMID 31585939)

Papers: Absence of HIF1A Leads to Glycogen Accumulation and an Inflammatory Response That Enables Pancreatic Tumor Growth. Cancer research 2019 (PMID 31585939)
